Organism: Homo sapiens
Source: Enrichr library Rummagene signatures
Set type: gene sets mined from supplementary tables of open-access papers
Resource: https://rummagene.com/

Labelled up (107):
BMI1 UHRF1 FMR1 USP29 DIS3L SLC25A30 NFAT5 DDX31 CHD1 PHF20 TCF15 SKP2 RREB1 ERCC4 LEF1 PAPOLB KLHL8 SLC25A33 RUNX1T1 ARID4A NFIX ATP6V1D LMO4 LRRC2 AEBP2
MLLT10 GTF2F2 ELAVL2 PARP12 SFMBT1 CSTF2 LIMA1 CITED2 GTF2F1 UTP15 GPT2 TNPO3 PPP3CB PHC2 FXR2 INSM1 TDRD12 PRKN MAPKBP1 RBM12B LHX2 ZFP36L2 ID1 SAP30 UTP14C
SPOP NPR3 ORC1 KLF17 IGF2BP3 SP3 HIC1 GADD45A DR1 ASF1B MLLT3 DHX9 ID2 ARID5B UTP14A GLIS3 TGIF1 EN2 RFX2 SOX11 HMGN3 NCOA2 NR4A2 ZFP57 NR6A1
SH3KBP1 ETV1 PHF21A HIRA SPZ1 ZMYND11 DBR1 EPC1 MYCN COMMD3-BMI1 THOC1 MYBL1 ZIC2 RDX NR2F2 TFDP2 MEIS2 NR2C2 NEUROG2 ZFP36L1 FOXO1 GCM1 PBX3 ZNF260 H2AJ
CPEB4 RBM17 PLAGL1 GTF2I HIC2 PEG3 RNF19A

Set: PMC3564263-msb201265-s7.xls-Up-regulated genes-Nucleic Acid Metabolism
Study: PMC3564263
